Organism: Homo sapiens
Source: Orphanet rare diseases and associated genes

Associated genes (1):
- SLC12A6 (solute carrier family 12 member 6): disease-causing germline mutation(s), PMID:20301546

Disease: Corpus callosum agenesis-neuronopathy syndrome
A rare neurodegenerative disorder characterized by severe progressive sensorimotor neuropathy beginning in infancy with resulting hypotonia, areflexia, amyotrophy and variable degrees of dysgenesis of the corpus callosum. Additional features include mild-to-severe intellectual and developmental delays, and psychiatric manifestations that include paranoid delusions, depression, hallucinations, and 'autistic-like' features. Affected individuals are usually wheelchair restricted in the second decade of life and die in the third decade of life. The disease is inherited as an autosomal recessive trait.
Identifier: ORPHA:1496
Parent terms: is a Syndrome with corpus callosum agenesis/dysgenesis as a major feature; is a Multiple congenital anomalies/dysmorphic syndrome-intellectual disability; is a Spinal muscular atrophy associated with central nervous system anomaly; is a Genetic syndrome with corpus callosum agenesis/dysgenesis as a major feature; is a Genetic multiple congenital anomalies/dysmorphic syndrome-intellectual disability
